microRNA set: GGUUUGU
Species: Homo sapiens
Database: miEAA, miRBase Seed family mature

microRNAs (1):
hsa-miR-5087
